Thomasomys gracilis: curated Gene Ontology annotations
Source: UniProt-GOA
Evidence codes: ISS sequence or structural similarity

mitochondrial inner membrane (cellular component, GO:0005743)
- MT-CYB (Cytochrome b): located in, ISS
